Organism: Mus musculus
Source: miEAA, GO Annotations indirect mature

microRNAs (5):
mmu-miR-466l-5p, mmu-miR-466i-5p, mmu-miR-3091-5p, mmu-miR-466k, mmu-miR-466d-5p

microRNA set: cell cycle comprising mitosis without cytokinesis (GO:0033301)
